Phenotype: cytoplasmic appearance variant
Species: Caenorhabditis elegans
Database: WormBase phenotype annotations
Description: Animals exhibit variations in the form, structure or composition of any cellular contents (excluding plasma membrane and nucleus), compared to control animals.
Identifier: WBPhenotype:0001427
Parent terms: is a cell organization biogenesis variant
Child terms with annotated genes: cytoplasmic appearance defective early emb (135); granules cytoplasm (1)

Genes whose perturbation gives this phenotype (1):
- tin-44 (putative mitochondrial import inner membrane translocase subunit tin-44): (RNAi) WBPaper00004811

Further genes annotated to more specific terms (136):
kin-19, rnr-2, sluh-7, ctr-9, rbmx-2, mcm-5, let-607, dli-1, bub-1, rfc-4, rack-1, spd-2, mbk-2, emb-8, rfc-1, npp-1, nmt-1, abi-1, ZK1098.9, taf-5, lis-1, let-725, npp-9, sand-1, trd-1,
pid-3, hmp-2, sds-22, glp-1, spd-5, mesp-1, usp-50, prp-9, cdc-48.2, ZK1127.5, cta-4, skr-2, emb-28, cta-3, hmg-3, rpb-3, ify-1, hel-1, pri-2, rpa-1, T10B5.3, cdc-25.1, rab-5, mel-28, rga-3,
nud-1, emb-21, cdl-1, cye-1, rme-8, pold-1, tsg-101, sna-2, F33D11.10, lin-5, rfc-3, smc-4, pod-1, aos-1, atad-3, pri-1, puf-3, dut-1, T04A8.7, lig-1, gop-2, csg-8, emb-23, skp-1, skr-1,
cyb-2.2, cta-2, ran-3, mcm-6, rpn-9, eftu-2, mcm-3, npl-4.2, cel-1, cdc-48.1, rnr-1, ima-2, klp-16, K06A5.2, rpn-3, sep-1, pbs-2, capg-2, pcn-1, knl-3, lrr-1, rars-1, cpsf-4, rpb-11, did-2,
mfap-1, tbg-1, unc-37, air-1, mei-1, ndc-80, hgrs-1, rsa-1, cin-4, vps-32.1, T24C4.5, wdr-20, C36B1.14, cyb-2.1, npl-4.1, cdc-5L, prp-4, syf-1, top-2, cta-1, pygl-1, cpsf-2, mog-4, cyb-3, vrk-1,
cta-5, cyp-31A2, aspm-1, let-748, ruvb-2, ddx-23, vps-37, ptr-2, K07C11.11, klp-18, attf-2
